Transcription factor: EHF (ETS homologous factor)
Species: Homo sapiens
Database: ChEA3 tissue library, retina
Content: genes co-expressed with the factor in samples of this tissue

Co-expressed genes (300):
S100A14, FGFBP1, HCAR3, CRYBA4, BFSP1, CRYGS, CRYBB2, CRYBB1, CSTA, BFSP2, CRYBA2, GJA8, MIP, LYPD3, GPR15LG, CRYBB3, CRYBA1, CALML5, DSG3, ALOX15B, TMEM114, MMP3, S100A9, GJA3, KRT24,
COL17A1, GNA15, KRT5, ST14, KRT14, LGSN, SERPINB3, AL031664.1, PI3, LAD1, SAA1, CHI3L1, KIAA0040, KRT17, APOD, HCAR2, LGALS7B, AQP3, RP11-597M17.2, LYVE1, CCL21, TNS4, CRNN, MMP10, CHI3L2,
OVOL1, LY6D, GJB2, CLCA2, IGHV4-55, SPRR3, TMPRSS11D, CRCT1, LENEP, SPRR1A, SPRR2A, SPRR1B, DEFB4A, KRT6C, KRT6A, CRYGD, EVPL, OR4A12P, TRBJ1-4, DEFB4B, GJB5, SPRR2E, LIM2, KRT6B, KRT16,
IGHV3-65, IGHV3OR16-8, CAMP, SPRR2D, UPK1B, CTC-518B2.8, MT1CP, TACSTD2, HSD11B1, AQP5, UGT1A3, SCARA5, CRYGB, MUC21, MPZL2, CSF3, OR4A16, AQP7P5, RARRES1, UPK3BL1, TMEM100, RP11-96J19.1, SCEL, MARCO, IL1RN,
AC007742.3, ELOCP26, CH17-212P11.5, LGALS7, RP11-483E23.5, TRAV8-4, POU5F1P7, APOBEC3A, PLA2G2A, MYOC, ESRP1, FOXE3, RSPO4, KRTDAP, RNASEH2CP1, KRT12, TGM1, ADH7, OR7C1, DMRTA2, TRIM29, KRT16P4, BOLA3P2, YWHAEP7, CALML3,
TRAV20, SLPI, CNFN, PRYP4, AL365273.1, RBBP8NL, CBLC, ZNF750, CLDN17, SAA2, DEFB1, ETNPPL, MT1A, IGHV1-58, RP11-511B23.4, RP11-123G9.1, ANGPTL7, CRYGA, PTK6, AGR2, CEACAM5, IGHV1-45, VIT, SERPING1, IL20RB,
S100A2, GJB6, AEBP1, SIGLEC7, ITGB6, CEACAM6, CLDN8, C1orf116, IFITM1, CLCA4, PERP, FABP5P7, KERA, GPR87, TP63, RASSF5, SPATA20P1, PLAAT2, HCG22, B3GNT3, TMPRSS4, AC087499.9, SDR16C5, VAMP8, RP11-597M17.3,
GALNT3, CERS3, SOX1, SLC6A14, EDN3, IVL, RP11-552J9.1, HGD, SCNN1A, DSG1, SLURP1, SERPINB5, KRT3, IRF6, ELF3, IRF4, MRC1, IL20RA, LMX1B, CXCL17, RP11-380D15.2, ZNF886P, RP11-147B8.3, VGLL1, KLF5,
RAB28P3, FAM20A, DUOXA1, KRT13, F13A1, FAM3D, DSP, XDH, NAMPT, MFSD6L, BICDL2, SIGLEC12, PRX, RPS23P8, TMIE, XKRYP3, RP11-244E17.1, SLC34A2, SPRR2G, CH507-152C13.3, PPL, CD163, MAFB, SULT2B1, VN1R64P,
GPHB5, PLVAP, SPINK5, CRISPLD2, SIGLEC1, FAT2, KLK5, DSC3, CFB, CEACAM4, CTD-2515C13.1, RHOU, YWHAEP3, RP11-123J14.1, TSPAN1, ADRA2A, SPRR2B, FOXC1, ALDH3A1, RP11-433C9.3, MLANA, TGFB3, S100A8, FMO2, USP9YP25,
C6orf15, STEAP4, MS4A4A, CAPNS2, EMILIN2, EMP1, FKBP5, VCAM1, ADGRF4, IL18RAP, TMEM273, DCN, MMP27, F5, SERPINB1, FABP5, CCKAR, CPAMD8, RHOV, OPTC, ABCA12, SACK1B, MYH11, SCUBE1, CD209,
COMP, RASSF6, KRT23, RGS2, LCTL, GBP2, OTOP2, WNT1, ALDH1A1, ETS2, USP9YP2, KLF9, ABCA8, SYT8, BOC, ADORA2BP1, CEBPD, IGHV1-3, PITX2, NOD2, UNC93A, KRT15, ERICH5, KLK6, MUC22
